# histone H2AS1 kinase activity

Organism: Rattus norvegicus
Source: Gene Ontology annotations
Aspect: molecular function
Evidence codes: IEA electronic annotation; ISO sequence orthology

Catalysis of the reaction: histone H2A-serine (position 1) + ATP = histone H2A-phosphoserine (position 1) + ADP. This reaction is the addition of a phosphate group to the serine residue at position 1 of histone H2A.

Genes annotated directly (1):
- Rps6ka5 (ribosomal protein S6 kinase A5): enables, IEA; ISO

Identifier: GO:0044024
Synonyms: histone kinase activity (H2A-S1 specific); histone serine kinase activity (H2A-S1 specific); histone-serine kinase activity (H2A-S1 specific)
Parent terms: is a protein serine/threonine kinase activity; is a histone H2A kinase activity
